microRNA set: CCDC6
Species: Homo sapiens
Database: miEAA, NPInter precursor

microRNAs (4):
hsa-mir-150, hsa-mir-181c, hsa-mir-181d, hsa-mir-99a
